SNRPG (Homo sapiens): relations recorded in curated interaction databases

SNRPG interacts with AAR2 (BioGRID) [PMID 33961781]; AKAP7 (BioGRID) [PMID 28514442, 33961781]; AQR (IntAct/BioGRID) [PMID 28502770, 28514442, 33961781]; ARIH2 (BioGRID) [PMID 31253590]; ARMC7 (IntAct) [PMID 33509932]; BCAS2 (IntAct) [PMID 28502770]; BRD4 (BioGRID) [PMID 35987950]; BTF3 (BioGRID) [PMID 33644029]; BUD13 (IntAct) [PMID 33509932]; BUD31 (IntAct) [PMID 28502770]; CAND1 (IntAct/BioGRID) [PMID 21145461]; CASC3 (IntAct) [PMID 28502770]; CCDC12 (BioGRID) [PMID 28514442, 33961781]; CD2BP2 (IntAct/BioGRID) [PMID 17353931, 28514442, 33961781]; CDC40 (IntAct/BioGRID) [PMID 28502770, 28514442, 33961781]; CDC5L (IntAct/BioGRID) [PMID 28502770, 33509932, 33961781]; CENATAC (BioGRID) [PMID 28514442, 33961781]; CEP126 (IntAct/BioGRID/HPRD) [PMID 16169070]; CHERP (BioGRID/HPRD) [PMID 12234937, 33961781]; CLNS1A (IntAct/BioGRID) [PMID 18984161, 25416956, 28514442, 32296183, 33961781]; CMTR2 (BioGRID) [PMID 28514442, 33961781]; COPS5 (IntAct/BioGRID) [PMID 21145461]; COPS6 (IntAct/BioGRID/HPRD) [PMID 16169070]; CORO2B (HPRD) [PMID 12165861]; CRIPT (IntAct) [PMID 33509932].
SNRPG interacts with CRMP1 (IntAct/BioGRID/HPRD) [PMID 16169070]; CRNKL1 (IntAct/BioGRID) [PMID 28502770, 28514442, 33509932, 33961781]; CUL1 (IntAct/BioGRID) [PMID 21145461]; CUL3 (IntAct/BioGRID) [PMID 21145461]; CUL4B (IntAct/BioGRID) [PMID 21145461]; CUL5 (IntAct/BioGRID) [PMID 21145461]; CWC15 (IntAct) [PMID 28502770, 33509932]; CWC22 (IntAct) [PMID 28502770, 33509932]; CWC27 (IntAct) [PMID 33509932]; CWF19L1 (BioGRID) [PMID 33961781]; CWF19L2 (BioGRID) [PMID 28514442, 33961781]; DCUN1D1 (IntAct/BioGRID) [PMID 21145461]; DDIT4L (IntAct/BioGRID/HPRD) [PMID 16189514, 25416956, 32296183, 32814053]; DDX20 (BioGRID/HPRD) [PMID 10601333, 28514442, 33961781]; DDX23 (BioGRID) [PMID 28514442, 33961781, 34079125]; DHX15 (HPRD) [PMID 12234937, 15146077]; DHX16 (IntAct) [PMID 33509932]; DHX35 (BioGRID) [PMID 28514442, 33961781]; DHX8 (IntAct) [PMID 28502770]; DNAJC8 (HPRD) [PMID 12234937]; DNMT1 (BioGRID) [PMID 21745816]; DOT1L (BioGRID) [PMID 35850772]; DUX4 (IntAct/BioGRID) [PMID 26816005]; EAPP (BioGRID) [PMID 33961781]; EFTUD2 (IntAct/BioGRID) [PMID 28502770, 28514442, 33509932, 33961781].
SNRPG interacts with EIF4A3 (IntAct) [PMID 28502770]; ERG28 (IntAct/BioGRID/HPRD) [PMID 16169070]; ESR1 (IntAct/BioGRID) [PMID 31527615]; ESS2 (BioGRID) [PMID 28514442, 33961781]; FHL3 (IntAct/BioGRID) [PMID 25416956, 32296183]; FOXA1 (BioGRID) [PMID 30572598]; FOXO1 (BioGRID) [PMID 36964488]; FUS (IntAct) [PMID 23681068]; FYN (IntAct/BioGRID) [PMID 31980649]; GABARAP (IntAct) [PMID 20562859]; GABARAPL1 (IntAct) [PMID 20562859]; GABARAPL2 (IntAct) [PMID 20562859]; GABPB1 (IntAct) [PMID 32814053]; GATA4 (BioGRID) [PMID 35182466]; GDF9 (IntAct/BioGRID/HPRD) [PMID 16169070]; GEMIN2 (IntAct/DIP/BioGRID) [PMID 18984161, 21816274, 26828962, 28514442, 33961781]; GEMIN4 (BioGRID) [PMID 28514442, 33961781]; GEMIN5 (BioGRID) [PMID 11714716, 28514442, 33961781]; GEMIN6 (BIND/IntAct/DIP/BioGRID) [PMID 15939020, 28514442, 33961781]; GEMIN7 (BioGRID) [PMID 33961781]; GEMIN8 (BioGRID) [PMID 28514442, 33961781]; GPATCH1 (BioGRID) [PMID 28514442, 33961781]; GPATCH11 (BioGRID) [PMID 28514442, 33961781]; GPKOW (IntAct) [PMID 33509932]; H3C1 (IntAct/BioGRID) [PMID 29568061].
SNRPG interacts with H3C10 (IntAct/BioGRID) [PMID 29568061]; H3C11 (IntAct/BioGRID) [PMID 29568061]; H3C12 (IntAct/BioGRID) [PMID 29568061]; H3C2 (IntAct/BioGRID) [PMID 29568061]; H3C3 (IntAct/BioGRID) [PMID 29568061]; H3C4 (IntAct/BioGRID) [PMID 29568061]; H3C6 (IntAct/BioGRID) [PMID 29568061]; H3C7 (IntAct/BioGRID) [PMID 29568061]; H3C8 (IntAct/BioGRID) [PMID 29568061]; H4C1 (BioGRID) [PMID 30804502]; H4C11 (BioGRID) [PMID 30804502]; H4C12 (BioGRID) [PMID 30804502]; H4C13 (BioGRID) [PMID 30804502]; H4C14 (BioGRID) [PMID 30804502]; H4C15 (BioGRID) [PMID 30804502]; H4C16 (BioGRID) [PMID 30804502]; H4C2 (BioGRID) [PMID 30804502]; H4C3 (BioGRID) [PMID 30804502]; H4C4 (BioGRID) [PMID 30804502]; H4C5 (BioGRID) [PMID 30804502]; H4C6 (BioGRID) [PMID 30804502]; H4C8 (BioGRID) [PMID 30804502]; H4C9 (BioGRID) [PMID 30804502]; HBS1L (HPRD) [PMID 12234937]; HSPD1 (HPRD) [PMID 12234937].
SNRPG interacts with HTATSF1 (BioGRID) [PMID 28514442, 33961781]; IFITM3 (HPRD) [PMID 12234937]; IL7R (BioGRID) [PMID 23151878]; ISY1 (BioGRID) [PMID 28514442]; KLHL8 (BioGRID) [PMID 33961781]; LARP7 (BioGRID) [PMID 29845934]; LIN28A (BioGRID) [PMID 24778252]; LIN28B (BioGRID) [PMID 24778252]; LSM1 (BioGRID) [PMID 29395067]; LSM10 (BioGRID) [PMID 28514442, 33961781]; LSM11 (BioGRID) [PMID 28514442, 33961781]; LSM2 (BioGRID) [PMID 29395067]; LSM3 (IntAct/BioGRID) [PMID 22365833, 33961781, 34133714]; LSM6 (BioGRID) [PMID 33961781]; MAGOHB (IntAct) [PMID 28502770]; MAP1LC3A (IntAct) [PMID 20562859]; MAPT (IntAct) [PMID 35063084]; MED20 (IntAct/BioGRID) [PMID 25281560]; MED23 (IntAct/BioGRID) [PMID 25281560]; MED4 (IntAct/BioGRID) [PMID 25281560]; MEN1 (BioGRID) [PMID 35850772]; MEPCE (BioGRID) [PMID 17643375, 24778252, 28514442, 33961781]; MYC (BioGRID) [PMID 35013218]; MYCN (BioGRID) [PMID 35013218]; NFATC2IP (IntAct) [PMID 32814053].
SNRPG interacts with NFX1 (BioGRID) [PMID 31059266]; NRG1 (HPRD) [PMID 12234937]; NUTM2F (IntAct) [PMID 35016035]; PAXBP1 (BioGRID) [PMID 28514442, 33961781]; PDCD7 (BioGRID/HPRD) [PMID 15146077, 28514442, 33961781]; PEA15 (BioGRID) [PMID 24710276]; PHB1 (BioGRID) [PMID 27025967]; PHF5A (IntAct/BioGRID/HPRD) [PMID 12234937, 33509932, 33961781]; PLRG1 (IntAct) [PMID 28502770, 33509932]; PPIE (BioGRID) [PMID 28514442, 33961781]; PPIL1 (IntAct) [PMID 28502770]; PPIL2 (IntAct) [PMID 33509932]; PRKN (BioGRID) [PMID 35987950]; PRKRIP1 (IntAct/BioGRID) [PMID 28502770, 28514442, 33961781]; PRMT5 (BioGRID) [PMID 33961781]; PRPF19 (IntAct) [PMID 28502770]; PRPF3 (BioGRID) [PMID 28514442, 33961781]; PRPF31 (IntAct/BioGRID) [PMID 27173435, 28514442, 33961781]; PRPF4 (BioGRID) [PMID 28514442, 33961781]; PRPF6 (BioGRID) [PMID 28514442, 33961781]; PRPF8 (IntAct/BioGRID) [PMID 28502770, 28514442, 28515276, 33509932, 33961781]; RBM17 (BioGRID/HPRD) [PMID 12234937, 33961781]; RBM22 (IntAct/BioGRID) [PMID 28502770, 28514442]; RBM42 (BioGRID) [PMID 28514442]; RBM48 (IntAct) [PMID 33509932].
SNRPG interacts with RBM8A (IntAct) [PMID 28502770]; RBMX2 (IntAct) [PMID 33509932]; RBPMS (BioGRID) [PMID 34133714]; RC3H1 (BioGRID) [PMID 30209976]; RHOA (BioGRID) [PMID 31871319]; RNF113A (IntAct) [PMID 33509932]; RNPC3 (BioGRID) [PMID 28514442, 33961781]; RNPS1 (IntAct) [PMID 17353931]; RNU11 (BioGRID) [PMID 15146077]; RNU12 (BioGRID) [PMID 15146077]; RSRC1 (BioGRID) [PMID 28514442]; SART1 (BioGRID) [PMID 28514442, 33961781]; SART3 (BioGRID) [PMID 28514442, 33961781]; SCNM1 (IntAct) [PMID 33509932]; SF1 (IntAct) [PMID 26420826]; SF3A1 (BioGRID/HPRD) [PMID 12234937, 28514442, 33961781]; SF3A2 (IntAct/BioGRID/HPRD) [PMID 12234937, 17332742, 33961781]; SF3A3 (BioGRID) [PMID 28514442, 33961781]; SF3B1 (IntAct/BioGRID/HPRD) [PMID 12234937, 15146077, 28514442, 33509932, 33961781]; SF3B2 (IntAct/BioGRID) [PMID 28514442, 33509932, 33961781]; SF3B3 (IntAct/HPRD) [PMID 12234937, 33509932]; SF3B4 (IntAct/BioGRID/HPRD) [PMID 12234937, 28514442, 33509932, 33961781]; SF3B5 (IntAct/BioGRID/HPRD) [PMID 12234937, 33509932, 33961781]; SF3B6 (IntAct/BioGRID/HPRD) [PMID 12234937, 15146077, 28514442, 33509932, 33961781]; SLC4A1AP (BioGRID) [PMID 28514442, 33961781].
SNRPG interacts with SLC7A6OS (BioGRID) [PMID 28561026]; SLU7 (IntAct) [PMID 28502770]; SMN1 (IntAct/BioGRID/HPRD) [PMID 9323129, 10556282, 18984161, 19928837, 21816274, 28514442 and 1 more]; SMN2 (IntAct/BioGRID/HPRD) [PMID 9323129, 10556282, 18984161, 19928837, 21816274, 28514442 and 1 more]; SMNDC1 (HPRD) [PMID 12234937]; SNIP1 (IntAct) [PMID 33509932]; SNRNP200 (IntAct/BioGRID) [PMID 28502770, 28514442, 33509932, 33961781]; SNRNP25 (HPRD) [PMID 15146077]; SNRNP27 (BioGRID) [PMID 28514442, 33961781]; SNRNP35 (BioGRID/HPRD) [PMID 15146077, 28514442, 33961781]; SNRNP40 (IntAct/BioGRID) [PMID 28502770, 33509932, 37689310]; SNRNP48 (BioGRID) [PMID 28514442, 33961781]; SNRNP70 (IntAct/DIP/BioGRID) [PMID 19325628, 26828962, 28514442, 29802200, 33961781]; SNRPA (BioGRID) [PMID 28514442, 33961781]; SNRPA1 (IntAct/BioGRID/HPRD) [PMID 12234937, 26186194, 28502770, 28514442, 33961781]; SNRPB (IntAct/DIP/BioGRID/HPRD) [PMID 12234937, 18984161, 19325628, 21516107, 26828962, 28502770 and 3 more]; SNRPB2 (IntAct/BioGRID/HPRD) [PMID 12234937, 28502770, 28514442, 33961781]; SNRPC (IntAct/DIP/BioGRID) [PMID 19325628, 28514442, 33961781]; SNRPD1 (IntAct/DIP/BioGRID/HPRD) [PMID 12234937, 15146077, 18984161, 19325628, 21516107, 21816274 and 5 more]; SNRPD2 (IntAct/DIP/BioGRID/HPRD) [PMID 12234937, 15146077, 18984161, 19325628, 21516107, 21816274 and 6 more]; SNRPD3 (BIND/IntAct/DIP/BioGRID/HPRD) [PMID 9417867, 12234937, 15146077, 18984161, 19325628, 21516107 and 6 more]; SNRPE (BIND/IntAct/DIP/BioGRID/HPRD) [PMID 9417867, 12234937, 15146077, 18984161, 19325628, 21516107 and 8 more]; SNRPF (BIND/IntAct/DIP/BioGRID/HPRD) [PMID 9417867, 15146077, 18984161, 19325628, 21516107, 21816274 and 6 more]; SNRPN (BioGRID) [PMID 28514442, 33961781]; SNUPN (BioGRID) [PMID 33961781].
SNRPG interacts with SNW1 (IntAct/BioGRID) [PMID 28502770, 28514442, 33509932, 33961781]; SRRM1 (IntAct) [PMID 33509932]; SRRM2 (IntAct) [PMID 28502770, 33509932]; SRSF1 (HPRD) [PMID 12234937]; SRSF7 (HPRD) [PMID 15146077]; SYF2 (IntAct/BioGRID) [PMID 28502770, 28514442, 33961781]; TACC1 (IntAct/BioGRID) [PMID 12165861, 14603251]; TBX5 (BioGRID) [PMID 35182466]; TCL1B (IntAct/BioGRID) [PMID 32296183]; TFF2 (IntAct) [PMID 32814053]; TFIP11 (BioGRID) [PMID 28514442, 33961781]; TGS1 (BioGRID) [PMID 28514442, 33961781]; TLE1 (IntAct/BioGRID/HPRD) [PMID 16169070]; TOE1 (BioGRID) [PMID 28514442, 33961781]; TOP1 (BioGRID) [PMID 28514442]; TRAP1 (HPRD) [PMID 12234937]; TRIM67 (BioGRID) [PMID 36215168]; TSSC4 (BioGRID) [PMID 28514442, 33961781]; TUT1 (BioGRID) [PMID 28514442, 33961781]; TXNL4A (BioGRID) [PMID 28514442, 33961781]; U2SURP (BioGRID/HPRD) [PMID 12234937, 33961781]; VCL (BIND) [PMID 15163412]; WDR83 (BioGRID) [PMID 28514442, 33961781]; XAB2 (IntAct/BioGRID) [PMID 28502770, 28514442, 33961781]; YBX1 (HPRD) [PMID 15146077].
SNRPG interacts with ZC3H18 (IntAct/BioGRID) [PMID 29298432]; ZCRB1 (BioGRID) [PMID 33961781]; ZGPAT (BioGRID) [PMID 28514442, 28878014]; ZMAT5 (BioGRID) [PMID 28514442, 33961781]; ZNF346 (BioGRID) [PMID 24778252]; ZRANB1 (BioGRID) [PMID 35944360]; ZRSR2 (BioGRID/HPRD) [PMID 15146077, 28514442, 33961781].
SNRPG is in a complex with ACIN1 (CORUM) [PMID 12226669]; ALYREF (CORUM) [PMID 11991638, 12226669]; AQR (CORUM) [PMID 11991638, 12226669]; BCAS2 (CORUM) [PMID 12226669]; BUD13 (IntAct/CORUM) [PMID 12226669, 14681455, 30765414, 31744343]; BUD31 (CORUM) [PMID 12226669]; CACTIN (CORUM) [PMID 11991638, 12226669]; CD2BP2 (CORUM) [PMID 12226669]; CDC40 (CORUM) [PMID 11991638, 12226669]; CDC5L (CORUM) [PMID 11991638, 12226669]; CDK12 (CORUM) [PMID 12226669]; CFAP20 (CORUM) [PMID 12226669]; CHERP (CORUM) [PMID 12234937]; CIRBP (CORUM) [PMID 12226669]; CLNS1A (CORUM) [PMID 11713266]; CPSF6 (CORUM) [PMID 12226669]; CRNKL1 (CORUM) [PMID 11991638, 12226669]; CTNNBL1 (CORUM) [PMID 12226669]; CWC15 (CORUM) [PMID 11991638, 12226669]; CWC22 (CORUM) [PMID 11991638, 12226669]; CWC27 (CORUM) [PMID 11991638]; DDX17 (CORUM) [PMID 12226669]; DDX20 (CORUM) [PMID 10601333, 11748230, 17178713]; DDX23 (IntAct/CORUM) [PMID 11991638, 12226669, 14681455, 26912367, 30765414, 30975767]; DDX39B (CORUM) [PMID 12226669].
SNRPG is in a complex with DDX3X (CORUM) [PMID 12226669]; DDX41 (CORUM) [PMID 11991638, 12226669]; DDX46 (IntAct/CORUM) [PMID 12226669, 12234937, 14681455, 30765414, 31744343]; DDX5 (CORUM) [PMID 11991638, 12226669]; DHX15 (CORUM) [PMID 12226669, 12234937, 15146077]; DHX16 (CORUM) [PMID 12226669]; DHX35 (CORUM) [PMID 11991638]; DHX38 (CORUM) [PMID 11991638, 12226669]; DHX8 (CORUM) [PMID 11991638, 12226669]; DHX9 (CORUM) [PMID 12226669]; DNAJC8 (CORUM) [PMID 12226669, 12234937]; EFTUD2 (IntAct/CORUM) [PMID 11991638, 12226669, 14681455, 26912367, 30765414, 30975767]; EIF4A3 (CORUM) [PMID 11991638, 12226669]; ESS2 (CORUM) [PMID 11991638, 12226669]; FRG1 (CORUM) [PMID 11991638]; GEMIN2 (CORUM) [PMID 10601333, 11748230, 17178713]; GEMIN4 (CORUM) [PMID 11748230, 17178713]; GEMIN5 (CORUM) [PMID 11748230, 17178713]; GEMIN6 (CORUM) [PMID 11748230, 17178713]; GEMIN7 (CORUM) [PMID 11748230, 17178713]; GEMIN8 (CORUM) [PMID 17178713]; GPATCH1 (CORUM) [PMID 11991638]; HMG20B (CORUM) [PMID 12234937]; HNRNPA1 (CORUM) [PMID 11991638]; HNRNPA2B1 (CORUM) [PMID 11991638].
SNRPG is in a complex with HNRNPA3 (CORUM) [PMID 11991638]; HNRNPC (CORUM) [PMID 11991638]; HNRNPF (CORUM) [PMID 11991638]; HNRNPH1 (CORUM) [PMID 11991638]; HNRNPK (CORUM) [PMID 11991638]; HNRNPM (CORUM) [PMID 11991638]; HNRNPR (CORUM) [PMID 11991638]; HNRNPU (CORUM) [PMID 11991638]; HSPD1 (CORUM) [PMID 12234937]; HTATSF1 (IntAct/CORUM) [PMID 12226669, 14681455, 30765414, 31744343]; IGF2BP3 (CORUM) [PMID 12226669]; IK (CORUM) [PMID 12226669]; ISY1 (CORUM) [PMID 11991638, 12226669]; LSM10 (IntAct/CORUM) [PMID 12975319, 14681455, 15526162, 31819999, 32029631]; LSM11 (IntAct/CORUM) [PMID 12975319, 14681455, 15526162, 31819999, 32029631]; LSM2 (IntAct/CORUM) [PMID 11991638, 12226669, 14681455, 26912367, 30765414, 30975767]; LSM3 (IntAct/CORUM) [PMID 11991638, 12226669, 14681455, 26912367, 30765414, 30975767]; LSM4 (IntAct/CORUM) [PMID 12226669, 14681455, 26912367, 30765414, 30975767]; LSM5 (IntAct) [PMID 14681455, 26912367, 30765414, 30975767]; LSM6 (IntAct/CORUM) [PMID 12226669, 14681455, 26912367, 30765414, 30975767]; LSM7 (IntAct/CORUM) [PMID 12226669, 14681455, 26912367, 30765414, 30975767]; LSM8 (IntAct) [PMID 14681455, 26912367, 30765414, 30975767]; LUC7L3 (CORUM) [PMID 12226669]; MAGOH (CORUM) [PMID 11991638, 12226669]; MFAP1 (CORUM) [PMID 12226669].
SNRPG is in a complex with MOV10 (CORUM) [PMID 12226669]; MTREX (CORUM) [PMID 11991638, 12226669]; NCBP1 (CORUM) [PMID 12226669]; NCBP2 (CORUM) [PMID 12226669]; NUDT21 (CORUM) [PMID 12226669]; PABPC1 (CORUM) [PMID 11991638, 12226669]; PAXBP1 (CORUM) [PMID 12226669]; PDCD7 (CORUM) [PMID 15146077]; PHF5A (IntAct/CORUM) [PMID 12234937, 14681455, 30765414, 31744343]; PLRG1 (CORUM) [PMID 11991638, 12226669]; PNN (CORUM) [PMID 11991638]; PPIE (CORUM) [PMID 11991638, 12226669]; PPIH (CORUM) [PMID 12226669]; PPIL1 (CORUM) [PMID 11991638, 12226669]; PPIL2 (CORUM) [PMID 12226669]; PPIL3 (CORUM) [PMID 11991638, 12226669]; PPM1G (CORUM) [PMID 12226669]; PPWD1 (CORUM) [PMID 11991638, 12226669]; PRKRIP1 (CORUM) [PMID 15146077]; PRP4K (CORUM) [PMID 11991638, 12226669]; PRPF18 (CORUM) [PMID 12226669]; PRPF19 (CORUM) [PMID 11991638, 12226669]; PRPF3 (CORUM) [PMID 12226669]; PRPF31 (IntAct/CORUM) [PMID 12226669, 14681455, 26912367, 30765414, 30975767]; PRPF4 (IntAct/CORUM) [PMID 12226669, 14681455, 26912367, 30765414, 30975767].
SNRPG is in a complex with PRPF40A (CORUM) [PMID 12226669]; PRPF6 (IntAct/CORUM) [PMID 11991638, 12226669, 14681455, 26912367, 30765414, 30975767]; PRPF8 (IntAct/CORUM) [PMID 11991638, 12226669, 14681455, 15146077, 26912367, 30765414 and 1 more]; PUF60 (CORUM) [PMID 12226669, 12234937]; RALY (CORUM) [PMID 11991638]; RBM15 (CORUM) [PMID 12226669]; RBM17 (CORUM) [PMID 12226669, 12234937]; RBM22 (CORUM) [PMID 11991638, 12226669]; RBM25 (CORUM) [PMID 12226669]; RBM39 (CORUM) [PMID 12226669]; RBM42 (IntAct) [PMID 14681455, 26912367, 30765414, 30975767]; RBM8A (CORUM) [PMID 11991638, 12226669]; RBMX (CORUM) [PMID 11991638]; RBMX2 (IntAct) [PMID 14681455, 30765414, 31744343]; RNPC3 (CORUM) [PMID 15146077]; RNPS1 (CORUM) [PMID 12226669]; SART1 (IntAct/CORUM) [PMID 11991638, 12226669, 14681455, 26912367, 30765414, 30975767]; SF1 (CORUM) [PMID 12226669]; SF3A1 (IntAct/CORUM) [PMID 11991638, 12226669, 12234937, 14681455, 30765414, 31744343]; SF3A2 (IntAct/CORUM) [PMID 11991638, 12226669, 12234937, 14681455, 30765414, 31744343]; SF3A3 (IntAct/CORUM) [PMID 11991638, 12226669, 12234937, 14681455, 30765414, 31744343]; SF3B1 (IntAct/CORUM) [PMID 11991638, 12226669, 12234937, 14681455, 15146077, 30765414 and 1 more]; SF3B2 (IntAct/CORUM) [PMID 11991638, 12226669, 12234937, 14681455, 15146077, 30765414 and 1 more]; SF3B3 (IntAct/CORUM) [PMID 11991638, 12226669, 12234937, 14681455, 15146077, 30765414 and 1 more]; SF3B4 (IntAct/CORUM) [PMID 12226669, 12234937, 14681455, 15146077, 30765414, 31744343].
SNRPG is in a complex with SF3B5 (IntAct/CORUM) [PMID 12234937, 14681455, 15146077, 30765414, 31744343]; SF3B6 (IntAct/CORUM) [PMID 12226669, 12234937, 14681455, 15146077, 30765414, 31744343]; SLU7 (CORUM) [PMID 11991638, 12226669]; SMN1 (CORUM) [PMID 10601333, 17178713]; SMN2 (CORUM) [PMID 10601333, 17178713]; SMNDC1 (CORUM) [PMID 12226669, 12234937]; SMU1 (CORUM) [PMID 12226669]; SNIP1 (IntAct) [PMID 14681455, 30765414, 31744343]; SNRNP200 (IntAct/CORUM) [PMID 11991638, 12226669, 14681455, 26912367, 30765414, 30975767]; SNRNP25 (CORUM) [PMID 15146077]; SNRNP27 (IntAct/CORUM) [PMID 12226669, 14681455, 26912367, 30765414, 30975767]; SNRNP35 (CORUM) [PMID 15146077]; SNRNP40 (IntAct/CORUM) [PMID 11991638, 12226669, 14681455, 26912367, 30765414, 30975767]; SNRNP48 (CORUM) [PMID 15146077]; SNRNP70 (IntAct/CORUM) [PMID 12226669, 14681455, 21113136, 30765414, 33677607]; SNRPA (IntAct/CORUM) [PMID 11748230, 12226669, 14681455, 21113136, 26912367, 30765414 and 2 more]; SNRPA1 (IntAct/CORUM) [PMID 11991638, 12226669, 12234937, 14681455, 30765414, 31744343]; SNRPB (IntAct/CORUM) [PMID 10601333, 11713266, 11748230, 11991638, 12226669, 12234937 and 14 more]; SNRPB2 (IntAct/CORUM) [PMID 11991638, 12226669, 12234937, 14681455, 30765414, 31744343]; SNRPC (IntAct/CORUM) [PMID 12226669, 14681455, 21113136, 30765414, 33677607]; SNRPD1 (IntAct/CORUM) [PMID 10601333, 11713266, 11748230, 11991638, 12226669, 12234937 and 10 more]; SNRPD2 (IntAct/CORUM) [PMID 10601333, 11713266, 11748230, 11991638, 12226669, 12234937 and 10 more]; SNRPD3 (IntAct/CORUM) [PMID 10601333, 11713266, 11748230, 11991638, 12226669, 12234937 and 14 more]; SNRPE (IntAct/CORUM) [PMID 9020971, 10601333, 11713266, 11748230, 11991638, 12226669 and 15 more]; SNRPF (IntAct/CORUM) [PMID 9020971, 10601333, 11713266, 11748230, 11991638, 12226669 and 15 more].
SNRPG is in a complex with SNRPN (CORUM) [PMID 11748230]; SNU13 (IntAct/CORUM) [PMID 12226669, 14681455, 26912367, 30765414, 30975767]; SNW1 (CORUM) [PMID 11991638, 12226669]; SPEN (CORUM) [PMID 12226669]; SRRM1 (CORUM) [PMID 11991638, 12226669]; SRRM2 (CORUM) [PMID 11991638, 12226669]; SRRT (CORUM) [PMID 12226669]; SRSF1 (CORUM) [PMID 11991638, 12226669, 12234937]; SRSF11 (CORUM) [PMID 12226669]; SRSF2 (CORUM) [PMID 12226669]; SRSF3 (CORUM) [PMID 12226669]; SRSF4 (CORUM) [PMID 12226669]; SRSF5 (CORUM) [PMID 12226669]; SRSF6 (CORUM) [PMID 12226669]; SRSF7 (CORUM) [PMID 12226669, 15146077]; SRSF9 (CORUM) [PMID 12226669]; STRAP (CORUM) [PMID 17178713]; SYF2 (CORUM) [PMID 11991638, 12226669]; SYNCRIP (CORUM) [PMID 11991638]; TCERG1 (CORUM) [PMID 12226669]; TFIP11 (CORUM) [PMID 11991638, 12226669]; THOC1 (CORUM) [PMID 12226669]; THOC2 (CORUM) [PMID 12226669]; THOC3 (CORUM) [PMID 12226669]; THOC5 (CORUM) [PMID 12226669].
SNRPG is in a complex with THOC6 (CORUM) [PMID 12226669]; THOC7 (CORUM) [PMID 12226669]; TOE1 (CORUM) [PMID 15146077]; TRA2B (CORUM) [PMID 12226669]; TRAP1 (CORUM) [PMID 12234937]; TRIR (CORUM) [PMID 12226669]; TXNL4A (IntAct/CORUM) [PMID 12226669, 14681455, 26912367, 30765414, 30975767]; U2AF1 (CORUM) [PMID 11991638, 12226669, 12234937]; U2AF2 (CORUM) [PMID 12226669, 12234937]; U2SURP (CORUM) [PMID 12226669, 12234937]; USP39 (IntAct/CORUM) [PMID 12226669, 14681455, 26912367, 30765414, 30975767]; VIRMA (CORUM) [PMID 12226669]; WBP11 (CORUM) [PMID 12226669]; WDR83 (CORUM) [PMID 11991638]; WTAP (CORUM) [PMID 12226669]; XAB2 (CORUM) [PMID 11991638, 12226669]; YBX1 (CORUM) [PMID 15146077]; ZCCHC8 (CORUM) [PMID 11991638]; ZCRB1 (CORUM) [PMID 15146077]; ZMAT5 (CORUM) [PMID 15146077]; ZNF207 (CORUM) [PMID 12226669]; ZRSR2 (CORUM) [PMID 15146077].